Organism: Mus musculus
Source: Gene Ontology annotations
Aspect: biological process
Evidence codes: IDA direct assay; IEA electronic annotation; IGI genetic interaction; IMP mutant phenotype; ISO sequence orthology; ISS sequence or structural similarity

Genes annotated directly (23):
- Tie1 (tyrosine kinase with immunoglobulin-like and EGF-like domains 1): involved in, IMP PMID:31319059
- Adamts19 (ADAM metallopeptidase with thrombospondin type 1 motif 19): involved in, IMP PMID:31844321; IEA; ISO
- Smad2 (SMAD family member 2): involved in, IGI with Adamts5 PMID:23531444
- Bmp4 (bone morphogenetic protein 4): involved in, IMP PMID:15070745; IMP PMID:18924235
- Rb1 (RB transcriptional corepressor 1): involved in, IMP PMID:29304157
- Gata5 (GATA binding protein 5): involved in, IMP PMID:21633169; IEA; ISO
- Efna1 (ephrin A1): involved in, IMP PMID:20960543
- Robo2 (roundabout guidance receptor 2): involved in, IGI with Robo1 (results in morphogenesis of aortic valve leaflet) PMID:25691540
- Nfatc1 (nuclear factor of activated T cells, cytoplasmic, calcineurin dependent 1): acts upstream of or within, IMP PMID:9515964
- Nos3 (nitric oxide synthase 3, endothelial cell): involved in, IMP (occurs in aortic valve leaflet) PMID:10821808; IMP PMID:23583836; IGI with Notch1 (results in morphogenesis of aortic valve leaflet) PMID:27107132
- Adamts5 (ADAM metallopeptidase with thrombospondin type 1 motif 5): involved in, IMP PMID:23531444
- Gata3 (GATA binding protein 3): involved in, IMP PMID:18955134
- Twist1 (twist basic helix-loop-helix transcription factor 1): involved in, IMP PMID:20804746; IEA; ISO
- Axin2 (axin 2): involved in, IMP PMID:28069701; IMP PMID:31844321
- Hey1 (hairy/enhancer-of-split related with YRPW motif 1): involved in, IDA PMID:22110751
- Emilin1 (elastin microfibril interfacer 1): involved in, IMP (occurs in aortic valve leaflet; part of positive regulation of extracellular matrix assembly) PMID:25056700
- Slit2 (slit guidance ligand 2): involved in, IMP (occurs in aortic valve leaflet) PMID:25691540; IEA
- Tgfb1 (transforming growth factor, beta 1): involved in, IMP (occurs in aortic valve) PMID:26634652; IEA; ISO
- Slit3 (slit guidance ligand 3): involved in, IMP PMID:25691540; IEA
- Robo1 (roundabout guidance receptor 1): involved in, IGI with Robo2 (results in morphogenesis of aortic valve leaflet) PMID:25691540
- Notch1 (notch 1): involved in, IGI with Nos3 PMID:23583836; IMP PMID:26491108; IGI with Nos3 (results in morphogenesis of aortic valve leaflet) PMID:27107132; ISS; 2 more
- Hey2 (hairy/enhancer-of-split related with YRPW motif 2): involved in, IDA PMID:22110751
- Eln (elastin): involved in, IMP PMID:20576933

Genes annotated directly: involved in, IEA; ISO (6):
- Dll4 (delta like canonical Notch ligand 4)
- Gata4 (GATA binding protein 4)
- Smad6 (SMAD family member 6)
- Sox9 (SRY (sex determining region Y)-box 9)
- Tbx20 (T-box 20)
- Tgfbr2 (transforming growth factor, beta receptor II)

Further genes annotated to more specific terms (1):
Rhoa

GO term: aortic valve morphogenesis
The process in which the structure of the aortic valve is generated and organized.
Identifier: GO:0003180
Parent terms: is a heart valve morphogenesis; part of aortic valve development
Child terms with annotated genes: aortic valve formation (1)
